H3K9me3_G1E_mm9_2
Mus musculus (genes given as human orthologs), Harmonizome dataset ENCODE Histone Modification Site Profiles

Set type: histone modification site profile
Association: gene-histone modification site profile associations by modification of histone near gene in cell line
Measurement: histone DNA-binding by ChIP-seq

Genes (1824):
KRT72, FAM181B, GPC6, CNTN4, PAX3, PPP1R26, CLIP4, CACNA1B, CACNG5, ENC1, DCAF12L2, PFN2, TMEM178A, SBF2, CDX2, SLC27A6, MIR137, GREM2, SLC6A15, SORBS2, NCAM2, ALX1, TRIM71, GRID1, FAM20C,
ABCC8, FBXO27, RGS2, ABCA5, CAPN13, HOXB5, FOXE1, SSUH2, EPB41L2, RASSF5, GALNT5, IGFBP4, CARD14, GSTP1, SMAGP, CLDN3, SYT9, DISC1, SNX24, RIMS1, EPHA5, QNG1, ELMO1, SLC25A27, MAPK4,
SLC35F1, ABCG2, CDH5, CXCR4, CTSLP3, TDRD9, BEAN1, ALX3, NOTCH2, ATF7IP, TSC22D1, GRIA1, PIK3C2B, NR4A1, C3orf80, IBSP, OBSL1, FAM228B, CHGA, GSC2, PHACTR1, ST6GAL2, CAMK2N1, TRANK1, MARK1,
SLC45A3, GAD1, CAMK2B, PANK1, UPP2, GPR135, PRR9, H2AX, AJM1, ITPRIPL2, RPL10L, MME, CECR2, PPARGC1A, PCDHB9, MED12L, MAGEL2, CFAP73, CASK, PLAGL1, GPR137C, SPON1, BOLA1, IGDCC4, SYDE2,
FOXO1, CEBPA, PTPRR, CYP11B1, DOCK8, KRTAP8-1, PMAIP1, CYRIA, PCARE, KDM8, TACR3, C8orf88, CDH2, CRIP2, EML1, CEBPD, ACP3, CDKN2A, MAP9, NEDD4L, SNAP25, SNX18, LARGE1, RBM46, ANKEF1,
CES5A, TTC34, PCSK6, BEST1, KRT79, TRIM44, RBPMS2, PCDHGA12, SMAD9, SPHKAP, KLF14, TMEM200C, RGS5, ADRB3, RPS4Y2, LHX2, RGMA, CAPNS2, LURAP1L, TRABD2B, COL24A1, PCDHGB4, RMST, SORL1, LMO7,
EID1, SATB1, HUNK, UBE2E2, IL1RAPL2, SOX4, KRTAP3-1, GALR1, H2BP2, HAPLN4, GLRA1, KRTAP3-3, KCNA3, TOX3, CHODL, PCDHGB7, VSIG10, SUSD3, CAPN2, HIC1, SFRP2, SORCS1, KLHL22, ZNF704, SMCP,
PHLDB2, KRT86, SPOCK3, DOC2B, TMEM273, SCARF2, MMD, ZSWIM6, ST6GALNAC2, GDF7, FOXQ1, FAM216B, PPFIA2, APLP1, CCDC125, TGFBR3, PRKAR2A, PRR18, ZIK1, HSFY2, ETNK2, SLC1A6, RXFP2, LCE3A, CD300A,
PTPRS, SNAP91, CYTL1, RPRM, SLC7A10, SOX30, HOXA4, NSD1, EDN3, SLC22A15, OR12D2, ZBTB42, NMNAT2, CUX1, TFAP2E, STAG3, KCNA7, SLC5A5, SIX1, TRIML1, TARBP1, TRIM47, AJUBA, GNAQ, SLC4A4,
CRY1, AKAP11, PCDHA5, ASCL5, SCN1B, SMC1B, SOX2, C1QL2, SEZ6, RXRA, ADRB1, DBX1, COL11A1, SNTA1, MGMT, CLDN23, ADCY5, FZD1, NFIA, KPNA1, LRRC10B, JUN, FOSL2, SOHLH2, IGSF11,
ST8SIA2, STEAP3, RASSF10, TNS3, PLCB1, HCN1, NWD2, NRG3, SIX2, PARP12, CAMK1D, HOXC12, ICA1, ANK1, PHYHIPL, FRMD3, TMEM181, BEND4, UST, EMX2OS, CAPN8, DMRTA2, MIR26B, CCDC177, TRAF3,
JAKMIP3, DAZL, ILKAP, CLSTN2, DCLK1, MEIS2, ANKRD34B, SIRPA, MORC2, KIF13A, MEPE, CHRNA7, SYT10, C1QTNF4, MIR488, FAM3C, SDC3, FNDC3B, GNG4, ATF3, NMUR2, IGFBP1, EMB, ATOSA, PLCG2,
HAND2, DBX2, DLD, JSRP1, MAGI3, IRAK3, MAGI2, CRYBG1, HMGCS2, LHCGR, SOWAHB, PLD6, DLX2, KLRB1, RIN3, CACNA1S, DMRT2, PRKCA, KRTAP1-5, CLDN18, MIR326, P3H2, MIR1199, ANKRD33B, CYP4V2,
GBP6, TFF2, SAMD5, TUSC1, VLDLR, TNC, SERP2, FRMD4B, PRR23A, ANK3, SERPINA10, CRPPA, PAPPA, GPR39, NOX4, SNCAIP, GABRB3, PRKCZ, NXNL2, ADGRA3, RORA, FLI1, STK32A, GRM5, TBX15,
ADAM30, ZNF274, SLC5A7, IGF1, GPR150, CHRM2, GJB4, MFAP3L, MPPED2, PILRB, PDE4B, MNDA, CCSER1, PCDHGC3, ZNF827, RELN, PLA2G7, PRKAA2, EDIL3, CSRP2, AK4, FGF13, POU3F2, NCAM1, SYNE2,
PVT1, MIF, MSANTD3, CRHR1, CACNA1A, ARL9, S100A11, UNC5D, DCLK2, PYGO1, NKX2-4, PPP1R3B, FOXA1, SASH1, RGL1, SMARCA2, DLGAP3, PPP2R5A, PHLPP1, COBLL1, HSPA1B, BDNF, FST, CYP26A1, CNR1,
KBTBD6, NPTXR, SOCS1, KRTAP24-1, PLCL1, BARX2, SHE, RPL14, MEGF9, KRT74, VAMP3, TCFL5, PDCD7, ASPNAT, ARHGAP20, MAFA, NAA11, GUCY1B1, ROBO2, NALF1, CHST4, KRT5, DNAH7, FGF9, SYT6,
CDV3, CABCOCO1, PDE4DIP, AMN, PXYLP1, FERD3L, NT5C2, TBX2, NCF2, RHOB, GM2A, PCDHA1, TRIM9, LYPLAL1, PANX2, HSPA1A, MIR134, ZFYVE28, LINGO2, FIGN, DAP, RAB6B, CNMD, QPCT, KHDRBS2,
KRTAP4-9, TMEM47, PEG10, NPAS1, ITGBL1, PPP4R4, EPCAM, CBLN2, AIRN, BARHL1, ZIC5, CMTM1, TBC1D2B, DPYSL5, BTBD3, PLPPR5, PTPRN2, IGDCC3, TRIM52, GLT1D1, PRKG2, PAM, SLC18A3, RNF157, AUTS2,
HPCAL1, TP73, PTGES2, NOTUM, ARHGAP29, NRTN, KRT78, FAM149A, NBEA, PTGDR2, LORICRIN, C2orf72, NTN1, MGAT3, GBX1, ACOT4, CACNG4, RAB23, ATE1, LGR5, ASTN2, CABLES1, TPBGL, F2R, CLDN8,
CACNA2D1, SGCD, ACOT2, ARRDC4, CFAP107, TPBG, ZNF143, GFRA2, ADGRB2, MMP23B, DNMT3A, BEND6, PPP1R14C, PCDHA8, TESC, FYB2, KCNC3, IFI44L, DMP1, CDR2L, TGM5, GUCY1A1, LATS2, LYPD1, L3MBTL3,
MGAT5B, CCDC90B, TCF7L1, BOK, DENND5B, NEGR1, SLC22A3, ADHFE1, RIMS4, XDH, OVOL1, KIF26B, PDGFB, KLC3, PRKD1, EFCC1, L1TD1, BMPR1A, PRELID2, SMAD6, NES, BHLHE41, PARD3, LYPD6B, EPS8,
PCDHB10, IGFBP3, SLC41A2, SHC3, OVOL2, TBC1D2, CHD7, DUSP2, TLR4, CDC42BPB, FSCN1, CELSR1, MYH8, PLXNB1, MAPK8IP1, MIAT, CAVIN4, FAM110C, TMEFF2, FAM20A, PNLIPRP1, MIR485, RPP25, GPR25, AKAP13,
UNC5A, KCTD8, FOXRED2, LOC100505478, KRTAP16-1, COLEC12, SUMO3, PPP2R2B, GAP43, EPOP, LOXL1, LTBR, HOXA7, NKAIN2, EFNA5, LRIG1, DKK3, KRTAP1-4, PTPRG, RGS7, IGF2-AS, FBXL7, PAH, GALR3, DCAF12L1,
TRIM32, DES, PCDHB1, SPTBN2, NRP2, KRTAP4-2, ARHGAP26, PARP8, H2BC27P, CKB, ADAMTS5, TYRP1, OTUD1, FGFR1, ATOH1, LCE1B, VSTM2L, PDE9A, NR2F1, SCN9A, ATP1B1, WDFY4, TRAM1L1, KLRG2, ADAM12,
ADAMTS7, RANBP17, ADAMTS17, BRINP1, PGBD5, TSPAN13, PPP2R3A, GSTO1, SLC9A9, TRIM67, PNLIPRP2, FAM78A, WNK2, SGCB, MXRA8, BGLAP, ELAVL3, RND3, GAB1, KCNMB4, EPAS1, TTN, CABP7, TMEM158, PMP22,
PDE8A, LPGAT1, RBMXL2, RRS1, RNPEP, SNHG14, GAS6, OLFML1, BICDL1, SEMA4C, RETREG1, PCDHGB3, SOX11, RNF220, BNC2, ITGA3, PCDH1, PCDHGB5, PARP16, MANEAL, ADAMTS19, KSR2, KCNN2, PCDHA7, HES5,
ZNF711, UGT8, ABCD2, H1-10, RALYL, FBN2, OLFM4, EN2, KCNH8, SLC51A, DTX4, FEV, ADAMTS3, EBF4, MAN1C1, RAPH1, SLC12A5, LGI2, HLA-G, OTULINL, SP9, PCLO, FOXI2, FLT1, GKAP1,
LY9, CFAP299, AHR, CFAP58, BOLL, SNED1, IRX2, PCDH9, EEIG2, MAPT, APOB, NALCN, PLCB4, ADAMTS16, NUDT16, PTPN20, FOXF2, FAM81A, ARL4C, EML2, FBN1, GJC1, ZNF488, UCN, YBX2,
FHIT, MUSK, SPATA19, STAC2, RASGEF1C, CAMK2D, TBX21, EPHA7, UCHL1, DOCK3, NETO1, ANKRD50, FMNL1, ACTL10, ADCY8, ISL1, RPS6KA1, SSTR2, BCCIP, TENT5A, GPC2, MIR203A, KCNJ3, PCGF2, C9orf152,
CDX1, FNBP1L, CLIC5, CYP2R1, TLL1, SPATS2, ABCA9, SGIP1, SNORD37, PCDHA9, ETS1, FOXE3, DLGAP2, DMRT1, PREX1, A2M, MAP3K9, GPR153, KCTD12, LRRC7, PTPN3, PTPRF, PCDH10, PEG3, EGR4,
GAD2, KRT4, POU4F3, SEMA5A, JAG2, DLGAP4, PAQR9, CDC14B, ADGRF4, BRSK2, MEIOC, SLC2A13, HLA-A, FLNC, ISM1, ANKRD44, HCN4, BHLHE22, FOXC1, FGF14, RUSC2, IFNG, NPR1, NPHP3, CGNL1,
ZNF648, FAM174B, PKD2, CDH22, DGKB, CADM1, CLSTN1, RASD2, CNTLN, SNX7, UNC5B, FBXO46, MDGA1, SLC25A29, JPH1, USP35, RASEF, MAP2, ANKRD63, NKX6-1, TWIST1, GALNT6, NKX2-5, ALK, DNAJC6,
LIN28A, TTC21B, TMEM150C, LRRIQ1, CYP39A1, HTR7, XKR4, DNER, TESMIN, NLRP6, TLR3, HSF4, PATJ, KCNJ2, CSHL1, WTIP, JAM3, MASP1, FOXI1, DMRTA1, HSD3B2, FJX1, TNFSF8, SOX21, JAM2,
CYB5R2, NAV2, HEATR5A, IGF2R, FMN2, TCHHL1, NEURL1B, ADGRF2P, RRAS2, USP43, EVA1C, SLC9A2, ADGRL4, ANO5, RHOU, RASIP1, MTCL1, HRK, WASF3, MEX3B, BMP6, ATP6V1E2, PID1, PTPRK, C2CD4B,
TANC2, IGF1R, FGF8, ZAR1, KRT75, SGPP2, SCNN1A, HOXA13, GPR139, KDM3B, CDK4, KCNJ1, RRN3, ENPP1, MEOX2, ACSS3, ZNF462, AMER2, CADPS, LYPD6, HLF, PDGFA, STARD13, IMPACT, WNT5B,
WT1, TLE3, SALL3, MLXIPL, ALKAL2, PPP1R36, KBTBD13, INSIG1, WRAP73, DAAM2, PNMA8B, SPATS2L, COL6A5, ARHGAP8, MDFI, GREM1, DNAH5, OLIG1, ZIC1, SHISA3, PROSER2, GFOD1, CD96, TMEM185B, CDH11,
RTN4RL1, PTPRO, CTNND2, CREB3L2, MAP7D2, MIR345, GP2, C8A, KCNQ5, ASCL4, GRB14, PM20D2, PRR15, DISP3, IGF2BP2, PRR16, ZNF518A, PCDHA4, TAFA4, SH3GL2, AIG1, DACH1, KLF15, PIRT, ITGB5,
USP29, NRG1, ADAM28, LRFN5, ADARB1, PCDHA3, SNTG2, GSX1, GML, SLC4A8, MICU2, SERPINE2, NPAS2, KRT80, RAP1GAP2, KCNQ2, TMEM163, ACMSD, RERG, GAS2L3, KRT7, GUCY2EP, LBH, KRTAP19-3, ZNF503,
PCDHGB6, PARD3B, CD48, TLNRD1, PAK5, LRRC1, GPC5, ATP8B1, IFI16, GCGR, MIR323B, NDUFA13, FZD8, SLC60A2, SLC16A11, DSPP, TTL, SPATA6, CYTIP, MIR668, LACC1, LOX, AKAIN1, ACTN1, KIF21A,
DOCK5, F11, BRINP2, GPR62, PHLDA3, PITPNM3, AMER3, EEF2, MARVELD1, FXYD3, ZFP37, C16orf95, RYR3, ADAMTSL3, PELI2, CCDC122, NRCAM, GRAMD4, HOOK1, PIM3, SOCS3, PABPC4L, CATSPERG, SLC34A2, UBE2U,
NALF2, KRTAP12-1, TAFA1, TENM4, ELFN1, TEAD4, TRIB2, UNC79, HDAC7, GK, N4BP3, MIR184, MARCHF11, IRAG2, CDH7, IFNE, CADM2, BARX1, CNN3, DPYSL3, REEP1, GLI3, PLPP3, MDFIC, DIO3OS,
LRRC18, SH2B2, GALNT3, MAP7, CRTAC1, WDR72, HS3ST5, HYKK, SORCS3, OSR1, LHX1, ATOH8, ANKRD9, KCNK13, THBS1, CLIC6, SERTM1, KRTAP9-9, GXYLT2, TSNAX, TSSK6, FGF18, TYMP, KRTAP26-1, RGS7BP,
MYH1, STAMBPL1, ENTREP2, KRTAP9-1, GRIN2A, NKX2-2, NEO1, FERMT2, ADAMTS1, YAP1, KCNT2, LRATD2, MSX2, LCE1F, CHST2, COCH, TRPC4, SOX13, KRTAP3-2, MARCKS, DUSP6, CYP7B1, CRISPLD1, AGO4, MAPK10,
WNT9A, PTPRJ, TACR1, GRAMD1B, OASL, ANKRD34A, NKD1, SHANK3, GPR158, UROS, ELOVL2, RGMB, TEAD1, LRRK2, HS3ST3B1, MYF5, KRTAP19-1, CELSR3, PLBD1, DPYD, CADPS2, MAL2, GP1BB, MIER2, CLNK,
GJD2, LUZP1, AMIGO2, CLEC14A, PHLDA2, LPCAT1, PLPPR4, FBLL1, KLHL1, PLK2, NPFFR2, DRGX, PPARG, ADCYAP1, GOLIM4, PLXND1, SLC6A3, LOC646862, CDH8, GPAT3, ETV1, KRT6A, DCC, IHH, ASCL2,
RPE, VWA5B2, ASIC2, COMP, FBP1, SMAD1, RCVRN, KCNB1, SLC16A14, ECEL1, PCDHB11, CCL7, NUDT11, ZNRF4, DPT, TRNP1, SERPINB8, FZD6, HSPA1L, HOXD8, TMEM200B, RTN1, TGFBR2, MARCO, KRTAP4-6,
NPTX1, MLLT1, WNT2B, SLC25A38, AGBL4, NFATC1, ACOT6, MIR382, ENAH, CNTNAP5, RASSF9, HDGFL3, NKX2-1, TMEM247, SPOUT1, MEP1A, CXCL12, RIMKLB, PBX1, TM4SF4, SMARCA5, MTCL2, TLE1, TIMP3, CDKN1C,
GK2, MYO1D, KCNJ6, ADRA2C, C1QL4, KCNC1, LRRN1, OR10S1, NTNG1, SOWAHA, GFRA1, KRTAP4-8, PODXL2, PTCHD1, HIVEP2, CD300C, BNC1, TRPS1, GABRA5, ZNF773, CPLX2, AR, CD300LD, ZRSR2P1, FOXD2,
TBX1, IER5L, BCO1, KLF2, ID3, PDPN, SPRR3, SPATA13, HOXD9, MAP4K4, DACT1, VEGFC, CHST7, PLPP4, LCE1C, ZIC2, NFIB, TUBB6, SACK1F, HTR1B, FZD2, MYO1B, SMTNL2, DUSP4, NBL1,
LFNG, HOXD13, HMX1, MEGF11, LRP11, SIM2, FAM184A, KIF2B, TENM3, LRATD1, OSBPL6, RHOQ, NRIP3, NFKB1, BASP1, DKK2, UNC13B, TMEM229A, KRTAP19-5, MYF6, EGR3, MAPK8IP2, FGD4, MAP3K5, SATB2,
PLAAT1, DSP, FLOT1, FAM174C, NRARP, FEZF1, FXYD5, RIMKLA, RIPK4, HS3ST1, PCDHA10, GABRA2, HSF5, SLC25A19, DOP1B, ELF2, CPNE5, COL26A1, MMP17, BMP3, ADAMTS14, FZD9, SLC35D3, TBX18, PCOLCE2,
GRIN2D, VIPR2, PXDC1, GDF15, AMOTL2, KRTAP13-2, PCNX2, ARID5B, GJD3, TLX2, KLK10, VANGL1, PGK1, PARVA, CES2, CCL8, KIF3C, UBE2D1, TAPBP, NNAT, PDE5A, SPARCL1, SLC35F4, HECW2, PLD5,
HSD3B1, ADGRL3, SLCO4C1, TNRC18, DYNLRB2, JAKMIP2, PPP3CC, SPMIP5, HS3ST2, PLCZ1, SLC35E4, INHBB, KRTAP6-1, ZFHX3, KRT1, LRRTM1, ICA1L, CLCN4, PRSS12, FGF12, C10orf90, IL1RAP, C1QL1, DOCK2, ZNF474,
C2CD4C, ONECUT3, SYCN, HS3ST3A1, SYT7, GRIK1, TXNDC16, SULT2A1, HMGA2, SOX1, ATG4C, CACNG2, CMTM7, CHSY3, PFN3, LRRC4C, FAM135B, SCN3B, ZNF385B, LOC285423, NAGS, DOCK9, NPY2R, CCER1, PTPN14,
POU3F3, TRIML2, KCNK12, PLA2G2C, PDE10A, PGCKA1, TMEM72, PTPDC1, TRIO, DOCK7, NDST3, NPS, NELL2, DTD2, PCDHA11, PPFIBP2, RSPO1, GATA6, BCL2, CDK5R2, PTPRD, NECTIN3, KRTAP4-7, KCNQ3, MIR1247,
UBXN10, CLMN, CAPZA3, PHC2, GNAI1, UGGT2, TRIM17, CMTM4, ELAVL2, SAMD12, GPR31, SHISA2, SLC16A7, TRIM62, SV2B, SLITRK4, STK32C, POU3F1, RASAL2, KRTAP9-3, GRM3, RHBDF1, CYP3A5, KCNMA1, RNF207,
CACHD1, EYA2, LOC389895, LRRC4, ZBTB22, PCDHB4, RIMS2, OAF, SENP6, ATF4, CCDC166, FBXL21P, TFAP2C, SEMA5B, KLF4, EOMES, SNURF, LYPD2, UBTD2, COL25A1, TMEM132D, FOXG1, NEXMIF, WWTR1, ALDH1A2,
GUCA1B, MDGA2, DPP10, SYNDIG1, TFF3, OR56B1, KBTBD7, HMX3, LCE1E, CRCT1, TBXAS1, CELSR2, PLA2G4A, CLDN1, MAB21L1, ONECUT2, CLEC2D, CHRM4, LTBP1, CCDC172, SLC35G2, GABRG3, RASGRP3, CASKIN1, TMEM117,
GCNT4, KIRREL3, CADM3, RBM44, SH3RF3, SYK, OR4C3, KRTAP2-4, ZNF180, TTLL9, OR5V1, MINAR1, ZNF202, ASXL3, LRCH1, TUG1, ANKFN1, AKIP1, TMEM270, KRT23, EMX2, TDRD5, LSAMP, SHB, ADCY2,
JDP2, ADRA1D, LDOC1, PRDM8, FAM135A, ENPP4, HOXD1, LIN7A, MAML3, LPCAT2, MIIP, KCNK4, EPHA3, PFN4, SELENON, SGCE, CMTM8, NSG1, KRTAP22-2, DUSP8, SLC30A3, GPD1L, CDH20, BTNL2, B4GALT5,
ENPEP, RALGPS2, FGF4, ADAP2, RUNX1T1, H2BC21, FAM89A, C11orf96, OPN5, PCBD1, KCNG3, VSX2, GPRC5D, KCNC4, C2CD4D, PCNX1, TASOR, HPGD, TMPRSS12, NKX3-2, PAPPA2, NYAP2, ARSJ, PCDHA6, CDKN2B,
LRP3, HMX2, HDGFL1, RNF217, KRTAP2-1, HLA-DQB1, PRLHR, CTNNA2, ARHGEF7, TWIST2, ADRA2A, RTN4R, DGKI, SHISA8, SP5, GALNT16, MSRB3, ATP6V1G3, TAFA2, POGK, MAP1B, FOXD4, GSG1L, KRTAP4-3, APBA2,
FZD3, PDZRN4, ABRACL, SESTD1, SLAMF6, DNAH9, PIK3R6, HENMT1, PPM1L, PCDHB3, SCMH1, PPM1H, HTRA4, SPSB4, BEND7, HOXA5, RUNDC3B, PTGS2, RAB15, VIPR1, LRRC27, KRTAP1-3, JAZF1, TSPAN5, ACOT1,
GPR176, RIBC2, H2AC20, ASTN1, ADRA1A, PCDHAC2, AMH, F2RL1, KBTBD12, COLGALT2, PCDHB12, ARHGEF26, ELAVL4, CGAS, RADIL, ABTB2, AGPAT3, OLIG2, ACVR1C, CIART, CKAP4, CARTPT, TNFAIP2, INSM1, SOX3,
INHA, CARD10, CEP112, DSEL, CYP21A2, FAM43B, UNC13C, PCDHAC1, MAN1A1, PLEK2, CDC50B, KCNC2, SMYD2, ZNF280D, KRTAP21-1, BMP8A, DDX17, SYT1, L3MBTL4, KCNIP1, GANAB, CACNA1H, SLC38A11, NCS1, KLHL3,
ITM2C, PLEKHG4, ARHGAP24, CYYR1, THBD, SLC26A10P, MFHAS1, GRM7, IGSF5, ARAP2, ALCAM, UHRF2, TNXB, PCDHB7, PDE3A, KRTAP4-1, GABRB2, KLKB1, NUDT10, MSI1, RTP2, MYO10, ATP2B2, MYPOP, SOX18,
GIPC3, GPRIN1, CHL1, SIX3, PRF1, TMEM200A, VGLL3, ZBTB10, AFDN, FGFR3, CNDP1, PAX2, DDX4, FNDC10, PDE3B, PNMA2, NPBWR1, PRR22, SPRY2, PINK1, BMPER, FAM234B, GJB2, ERMN, FOXL3-OT1,
TGFB2, ADGRB3, KRTAP6-2, A1BG, LTBP2, NAPB, OLFM3, TMEM267, PCSK2, MYO5A, GRIN1, LRRFIP1, LMX1B, ZNF804A, ZNF23, ARHGEF17, AGAP2, APOH, SSTR1, NTRK3, SLC25A31, INA, NR2E1, PTCHD4, C6orf118,
USH2A, ADCY9, DCT, MACROD2, IL22, NR0B1, ACTG1, FOXD1, TMEM121B, SOX7, GRB10, RUNX2, RABEP2, CHST12, TFAP2D, LEMD1, GALNT13, SPAG17, MYRIP, NEURL1, ZDBF2, GPR12, CNKSR2, RNF186, SPP1,
CHAT, CCNO, MAGI1, FEZF2, LDAH, CALN1, KCNG1, SCAMP1, CLDN7, CBR3, SERPINA3, PALM2AKAP2, SAMD4A, JAKMIP1, SRRT, EIF2B5, GRIK4, NEUROG2, AKAP6, TBR1, PCED1B, AVPR1A, FBP2, OBSCN, SLC12A2,
PRKCH, C4orf36, ERC2, INSM2, NEUROD2, MACIR, SYNM, BTBD18, PCDHA12, MAST4, SSTR4, ZNF354A, TMED9, NEFL, MTUS2, TCF7L2, GRID2, TEKTL1, HTR6, KCNJ5, NAA38, ZIC3, PGR, GABRG1, CIMAP1B,
FOXL2, TRHDE, MCUB, CDK14, SPEM2, PCDH20, GPC1, LYZL4, CEP170B, WNT5A, LAMP5, SPRR1B, SOX12, PLEKHG3, CPEB1, GP5, PDGFC, CLDN17, PROP1, RPS6KA2, POU4F1, SGO2, PPP2R2C, IRF2BPL
